# MAP kinase serine/threonine phosphatase activity (GO:1990439)

Organism: Mus musculus
Source: miEAA, GO Annotations indirect mature

microRNAs (1):
- mmu-miR-124-3p
